# ribosomal small subunit biogenesis

Organism: Drosophila melanogaster
Source: Gene Ontology annotations
Aspect: biological process
Evidence codes: IBA biological aspect of ancestor; IEA electronic annotation; IMP mutant phenotype; ISS sequence or structural similarity

A cellular process that results in the biosynthesis of constituent macromolecules, assembly, and arrangement of constituent parts of a small ribosomal subunit; includes transport to the sites of protein synthesis.

Genes annotated directly (8):
- Zfrp8 (Zinc finger protein RP-8): involved in, IMP PMID:26807849
- CG11920 (uncharacterized protein): involved in, IBA; IEA
- RpS9 (Ribosomal protein S9): involved in, ISS; IBA
- RpS12 (Ribosomal protein S12): involved in, ISS; IBA
- l(1)G0020 (lethal (1) G0020): involved in, ISS; IEA
- mbm (mushroom body miniature): involved in, IMP PMID:24615015
- LTV1 (LTV1 ribosome biogenesis factor): involved in, IMP PMID:25858587; IEA; IBA
- Mat89Ba (Maternal transcript 89Ba): involved in, ISS; IBA

Genes annotated directly: involved in, ISS (9):
- RpS13 (Ribosomal protein S13)
- CG3527 (uncharacterized protein)
- l(2)k09022 (lethal (2) k09022)
- RpS27A (Ribosomal protein S27A)
- RpS8 (Ribosomal protein S8)
- CG11837 (uncharacterized protein)
- l(3)07882 (lethal (3) 07882)
- RpS6 (Ribosomal protein S6)
- Rtc1 (Rtc1)

Genes annotated directly: involved in, IEA (4):
- Ak6 (Adenylate kinase 6)
- Bka (Bekka)
- CG2972 (uncharacterized protein)
- CG7728 (uncharacterized protein)

Genes annotated directly: involved in, IBA (7):
CG12491, CG34105, CG4866, CG9004, CG9799, RpS7, Surf6

Further genes annotated to more specific terms (64):
CG7488 RpS28-like CG1671 CG32708 CG41562 l(3)72Dn CG12325 snoRNA:Me18S-C1968 Pop1 CG11123 beg RIOK2 CG3071 CG7275 CG15916 CG9300 CG9107 CG13126 CG8461 CG5645 mtTFB1 CG3008 RpS14b CG2260 CG10914
RpS16 CG2875 CG8064 CG11030 hoip RpS28b Rrp5 CG14543 Rlb1 RpS19b sta U3-55K Sas10 CG9344 RpS19a CG6999 RpS28a RpS21 kz Tsr1 l(2)34Fd CG14683 CG16753 CG3735 CG3862
CG40813 wcd CG32409 Trmt112 CG17652 CG30349 RIOK1 CG4554 CG32706 RpS14a ais Aatf CG10993 CG7246

Identifier: GO:0042274
Synonyms: ribosomal small subunit biogenesis and assembly
Parent terms: is a ribonucleoprotein complex biogenesis; part of ribosome biogenesis
Child terms with annotated genes: ribosomal small subunit assembly (22); maturation of SSU-rRNA (60)
